Gene set: RNA polymerase II transcription factor complex (GO:0090575)
Species: Drosophila melanogaster
Database: FlyEnrichr library GO Cellular Component 2018
Set type: genes annotated to a Gene Ontology cellular component

Genes (86):
- Taf5 (TBP-associated factor 5)
- ear (ENL/AF9-related)
- AP-1mu (Adaptor Protein complex 1, mu subunit)
- Trf (TBP-related factor)
- hth (homothorax)
- Hr96 (Hormone receptor-like in 96)
- TfIIEalpha (Transcription factor IIEalpha)
- MED18 (Mediator complex subunit 18)
- can (cannonball)
- Nf-YB (Nuclear factor Y-box B)
- ftz-f1 (ftz transcription factor 1)
- mia (meiosis I arrest)
- sa (spermatocyte arrest)
- pygo (pygopus)
- Taf2 (TBP-associated factor 2)
- exd (extradenticle)
- MED17 (Mediator complex subunit 17)
- arm (armadillo)
- MED31 (Mediator complex subunit 31)
- TfIIFbeta (Transcription factor TFIIFbeta)
- Taf8 (TBP-associated factor 8)
- Ssl1 (Suppressor of stem-loop mutation)
- Taf10 (TBP-associated factor 10)
- Spt3 (Spt3)
- lgs (legless)
- caz (cabeza)
- Taf1 (TBP-associated factor 1)
- MED7 (Mediator complex subunit 7)
- Taf11 (TBP-associated factor 11)
- Taf3 (TBP-associated factor 3)
- abd-A (abdominal A)
- mrn (marionette)
- Nf-YA (Nuclear factor Y-box A)
- pan (pangolin)
- Cdk7 (Cyclin-dependent kinase 7)
- Eip75B (Ecdysone-induced protein 75B)
- Mat1 (Menage a trois 1)
- CG3347 (uncharacterized protein)
- Tbp (TATA binding protein)
- Trf2 (TATA box binding protein-related factor 2)
- sc (scute)
- l(1)sc (lethal of scute)
- Nf-YC (Nuclear factor Y-box C)
- Dp (DP transcription factor)
- Rbf2 (Retinoblastoma-family protein 2)
- Tfb5 (Transcription factor B5)
- E2f1 (E2F transcription factor 1)
- TfIIFalpha (Transcription factor IIFalpha)
- TfIIEbeta (Transcription factor IIEbeta)
- Gas41 (Gas41)
- E2f2 (E2F transcription factor 2)
- MED6 (Mediator complex subunit 6)
- Taf12 (TBP-associated factor 12)
- Taf10b (TBP-associated factor 10b)
- skd (skuld)
- Pk34A (Protein kinase at 34A)
- ase (asense)
- MED4 (Mediator complex subunit 4)
- MED14 (Mediator complex subunit 14)
- CG17440 (uncharacterized protein)
- Taf12L (TBP-associated factor 30kD subunit alpha-2)
- TfIIA-L (Transcription factor IIA L)
- kto (kohtalo)
- Taf7 (TBP-associated factor 7)
- Max (Max)
- MED8 (Mediator complex subunit 8)
- sima (similar)
- Tfb1 (Transcription factor B1)
- Xpd (Xeroderma pigmentosum D)
- ac (achaete)
- Taf4 (TBP-associated factor 4)
- Taf13 (TBP-associated factor 13)
- Cfp1 (CXXC finger protein 1)
- Rbf (Retinoblastoma-family protein)
- Hr39 (Hormone receptor-like in 39)
- tgo (tango)
- nht (no hitter)
- Taf6 (TBP-associated factor 6)
- TfIIA-S-2 (TfIIA-S-2)
- EcR (Ecdysone receptor)
- hay (haywire)
- TfIIA-S (Transcription-factor-IIA-S)
- CycH (Cyclin H)
- MED26 (Mediator complex subunit 26)
- Taf9 (TBP-associated factor 9)
- Tfb4 (Transcription factor B4)
